Relations of Homo sapiens KLHL40 in MSigDB transcription factor motif sets, through Pathway Commons

KLHL40 has its expression controlled by FOXF2; FOXO1; FOXO3; FOXO4; JUN; MEF2A; MYOD1; PAX4; REPIN1; TCF3; TFAP4.